Gene set: Usher syndrome
Species: Homo sapiens
Database: Enrichr library Rare Diseases AutoRIF ARCHS4 Predictions
Set type: genes associated with a disease
Resource: https://amp.pharm.mssm.edu/geneshot/

Genes (200):
ABCA6, ABCA9, ABCC6, AC008072.1, ACOT11, ACOX1, ACSM2A, ACVR1B, ADAM32, ADIPOR2, AFF4, AGAP1, AKR1B15, AL023806.1, ALDH1L1, ALDH2, AOPEP, AP002962.1, ARHGAP21, ARHGAP35, ARHGEF10L, ARHGEF11, ARHGEF12, ASPA, ATP10B,
ATP6V0A1, ATRN, B3GAT1, B4GALNT2, BACE1, BCL2L2, BEND6, BMPR2, C1orf115, C4A, C4BPB, CAMSAP2, CCDC122, CCDC125, CCDC169, CDC42BPB, CDKL5, CECR7, CFAP69, CLIP1, CLMN, CLN5, CLOCK, COBL, CPN2,
CTIF, CTNND1, CYP3A5, CYP46A1, DAB2IP, DIP2C, DNAAF9, DNAJC10, DNM1P51, DST, DYNAP, DYNC1H1, EFCAB6, EHBP1, ENTPD5, EPB41L2, EPB41L3, EPB41L4B, EPHX1, EPPIN, ERVW-1, EXOC6B, FAM241A, FAM47E, FBXO15,
FGF13, FKBP9, FMNL2, FMO5, FRK, G6PC1, GNA11, GSTO2, H6PD, HCN1, HECTD1, HECTD4, HNF4A, HSD17B2, HTN1, IMPG1, INTU, KALRN, KCNV1, KIAA1217, KIAA1328, KIAA1671, KIF13A, KIF1B, KIFC3,
LMTK2, MAOB, MAPKBP1, MBNL2, MCF2L, MCF2L2, MICAL3, MIPOL1, MLXIPL, MPDZ, MRTFB, MST1, MTCL2, MTUS1, MYLK3, MYORG, NAV2, NCKAP1, NEO1, NF1, NFASC, NOPCHAP1, NXNL2, OGDHL, PC,
PCK1, PCSK6, PER3, PHLDB1, PITPNM3, PLD1, PLEKHA6, PLXNB1, POGZ, POTEC, PPIP5K1, PRKCE, PSD3, PTK2, PTPN3, PTPRK, PTPRM, RABGAP1, RAP1GAP, RAPGEF5, RAPH1, RDH16, REV3L, RGPD6, RP11-455G16.1,
RP11-568K15.1, RPAP2, SAMD12, SASH1, SCD5, SEC16B, SECISBP2L, SELENOP, SERPINA10, SERPINF1, SH3D19, SH3PXD2A, SIK2, SLC22A23, SLC22A25, SLC25A18, SLC6A17, SNX13, SORT1, SPATA6L, SPTAN1, SPTBN1, SPTLC3, SRD5A1, SZT2,
TBC1D8, TEF, TEX2, TEX35, TIGD1, TJP1, TLN2, TMT1A, UNC13B, UNC80, USH2A, UTS2B, VPS13D, WDFY3, WTIP, ZC3H11D, ZFYVE9, ZHX3, ZNF280D, ZNF365, ZNF37A, ZNF471, ZNF621, ZNF704, ZSWIM8
